# negative regulation of optical nerve axon regeneration

Organism: Mus musculus
Source: Gene Ontology annotations
Aspect: biological process
Evidence codes: IMP mutant phenotype

Any process that stops, prevents or reduces the frequency, rate or extent of optical nerve axon regeneration.

Genes annotated directly (1):
- Rtca (RNA 3'-terminal phosphate cyclase): involved in, IMP PMID:31919191

Identifier: GO:1905592
Synonyms: down regulation of optical nerve axon regeneration; down-regulation of optical nerve axon regeneration; downregulation of optical nerve axon regeneration
Parent terms: is a negative regulation of axon regeneration; is a regulation of optical nerve axon regeneration
Regulates: negatively regulates optical nerve axon regeneration
